Organism: Mus musculus
Source: MSigDB 2026.2.Mm, GO cellular component

Members (10):
Pop1 Pop4 Pop5 Pop7 Rpp14 Rpp21 Rpp25 Rpp30 Rpp38 Rpp40

Gene list: GOCC_NUCLEOLAR_RIBONUCLEASE_P_COMPLEX
nucleolar ribonuclease P complex
Exact source: GO:0005655
